Organism: Mus musculus
Source: Gene Ontology annotations
Aspect: biological process
Further genes annotated only to more specific terms: 546
Evidence codes: IBA biological aspect of ancestor; IEA electronic annotation; IMP mutant phenotype; ISO sequence orthology; ISS sequence or structural similarity

Genes annotated directly (6):
- Card11 (caspase recruitment domain family, member 11): acts upstream of or within, IMP PMID:12818158
- Cd3e (CD3 antigen, epsilon polypeptide): acts upstream of or within, IMP PMID:15843560
- Cd86 (CD86 antigen): involved in, IEA
- Lax1: acts upstream of or within, IMP PMID:15843560 | involved in, IBA
- Slamf1: involved in, IEA
- Slc39a6 (solute carrier family 39 (metal ion transporter), member 6): involved in, ISS; IEA; ISO

GO term: lymphocyte activation
A change in morphology and behavior of a lymphocyte resulting from exposure to a specific antigen, mitogen, cytokine, chemokine, cellular ligand, or soluble factor.
Identifier: GO:0046649
Parent terms: is a leukocyte activation
Child terms with annotated genes: establishment of lymphocyte polarity (10); immunological synapse formation (14); lymphocyte activation involved in immune response (158); lymphocyte differentiation (332); natural killer cell activation (69); T cell activation (376); B cell activation (216); lymphocyte proliferation (95)
